Organism: Homo sapiens
Source: Rat Genome Database disease ontology annotations
Evidence codes: IAGP association of genotype and phenotype

Genes annotated directly (1):
- TRAPPC12 (trafficking protein particle complex subunit 12): IAGP from ClinVar; IAGP from OMIM; IAGP from ClinVar PMID:25741868; 2 more

Disease: early-onset progressive encephalopathy with brain atrophy and spasticity
An autosomal recessive intellectual developmental disorder characterized by microcephaly, global developmental delay, hearing loss, truncal hypotonia, appendicular spasticity, and dystonia and/or myoclonus that has material basis in homozygous or compound heterozygous mutation in the TRAPPC12 gene on chromosome 2p25.
Identifier: DOID:0070745
Synonyms: EARLY-ONSET PROGRESSIVE ENCEPHALOPATHY-HEARING LOSS-PONS HYPOPLASIA-BRAIN ATROPHY SYNDROME; PEBAS; PROGRESSIVE CHILDHOOD ENCEPHALOPATHY; TRAPPC12-related condition
Parent terms: is a autosomal recessive intellectual developmental disorder
